# 17092989-SuppTable1

Organism: Homo sapiens
Source: Harmonizome dataset GeneSigDB Published Gene Signatures
Set type: PubMedID
Association: gene-PubMedID associations by PubMedID of publication reporting gene signature
Measurement: association by data aggregation

Genes (32):
CD74 CD79A CD81 CXCR4 CYBA DUSP1 EZR FTLP3 GPX1P1 H1-10 HBA1 HBD HLA-DMA HLA-DPA1 HLA-DPB1 HLA-DRA HLA-DRB1 HLA-F HSPB1 IFITM3 IGHM LAPTM5 MME PRDX1 SOX18
SRP68 TCF4 TCL1A TOP2B TXNIP VPREB1 ZFP36L2

Study: PMID:17092989
Link: http://genesigdb.org/genesigdb/signaturedetail.jsp?signatureId=17092989-SuppTable1
